Organism: Homo sapiens
Source: ChIP-Atlas target genes
Method: ChIP-seq peaks within 1 kb of the transcription start site, averaged over public experiments; at most 1,000 genes are listed

Genes ranked by mean peak score (1000):
SRSF7, PABPC1, FUS, H3-3B, ZBTB4, POLR2A, NXF1, HSPA1B, CSRNP2, FAM53C, CDC25C, JPT1, RPLP0, H1-10, H4C12, H4C11, CALM2, HNRNPAB, H4C15, H4C14, CYCS, UBC, HNRNPA2B1, CBX3, POLR3D,
PRDX1, HEXIM1, GADD45B, RPL13A, HNRNPH1, FSCN1, MAT2A, SRSF2, MFSD11, RSRP1, SRSF3, CALM1, TRAF7, DNAJC25-GNG10, DNAJC25, HSP90AB1, EIF4A2, RHOB, RPS20, LRPAP1, IFRD1, EIF1, MYLIP, EEF1A1, VAMP1,
UBB, TRA2B, ATF4, ACTB, POR, TUBA1B, IER5, FOS, RPS2, RPLP1, TUBB4B, TOB1, RPS12, H2AX, RPL12, LRSAM1, BTG1, MKNK2, UBE2S, TAF8, USP42, BAIAP2, SPTAN1, TMSB10, ZNFX1,
HSP90AA1, SOCS1, CALR, OAZ1, TRIM28, EIF4G2, CEBPA, EEF2, ARL15, TFRC, FAM43A, TPI1, SDC4, OAT, RPL3, ZBTB37, RNF19B, EIF4A1, SLC1A5, NASP, SLC7A5, SFPQ, DDX5, DGAT1, IER5L,
NPM1, SLC3A2, RPL10A, CSKMT, C11orf98, RPL28, TUBA1C, SRSF5, CIRBP, APTX, DUSP1, RCC1, EIF4A3, INTS6, TNRC6B, RPL11, RPS3, PMAIP1, SLC38A2, NABP1, C19orf48P, STK17A, H4C3, H2AZ1, ZFAND5,
ZNF143, SRSF6, PABPC4, AFF1, AMD1, EXT1, DNAJA1, SNAI1, B2M, POLR2C, JUNB, CCN1, TUFT1, PPIA, RPS27, SELENOW, DNAJB1, NUFIP2, TAF4, HAPSTR1, YWHAG, ID2, ARL6IP1, RPL5, FTH1,
STMN1, SGF29, CKS2, MRPS18B, DYNLL1, SESN2, PLK2, NAGK, CTNNB1, GLS, GTF2B, KDM4A, GAPDH, DDX3X, SIRT1, UBE2D1, RPL8, POLR2J3, PFKFB3, BRD2, PIK3R3, MTRFR, VCL, CITED2, IMPDH2,
PSAP, UGP2, TAF15, RPL36, H1-2, RPS26, INTS5, KDM4B, ERRFI1, NBPF1, LRCH4, FBXO24, COMMD1, DYNLL2, TRIM25, PNP, BTG2, HEATR5A, NFKBIZ, METRNL, PSMD8, ATAD2, RPL15, NKIRAS1, HERPUD1,
RBM14-RBM4, RBM14, SLC25A33, KLF6, TAF12, RPSA, WDR1, RPL32, KIF5B, RPL22L1, KANSL2, RELT, SPTSSA, SLC25A3, RARS1, SOD1, ADCK5, PCBP2, ODC1, UQCRQ, GDF9, HSPA8, TMBIM6, CCS, CCDC87,
TOB2, RPL37A, IER3, PITHD1, NDRG1, NUCLEOLIN, CNNM4, RPL13, TTPAL, TACC1, NUDCD1, PHLDA2, UBAP2, FTL, H4C5, RPS8, NOB1, PGAP2, NDUFAF3, DALRD3, PLAG1, CHCHD7, TRAF4, HIF1AN, ITFG2,
HLA-E, RPS15, SETD5, CEBPB, TUBB3, POMZP3, RPL7A, MED22, VPS52, RPS18, DHX9, SDCBP, SPHK2, RPL18, BAMBI, RPL31, ZNF248, RABGEF1, IPO7, PRRG2, NOSIP, SMIM12, THADA, PARK7, BSG,
MTHFD2, KCTD7, ZWILCH, RPL4, TNFSF9, SAR1A, WSB1, NANS, YWHAH, RBMX, UTP4, DERPC, CHTF8, PRMT5, RINT1, GPN1, CCDC121, ACYP2, GNAS, SNRNP70, FDXR, VASN, EIF5, DPY30, ZFP36L1,
CCT7, C5orf24, TUBB2A, GPHRA, ATP6V0C, ATP5PO, PCIF1, H2BC11, H2AC11, HES6, DRG1, MCL1, LRPPRC, RPL6, MRPL10, LRRC46, DESI2, SLC39A10, RC3H2, CD81, FGFR1, MTCH2, EGR1, DENND10, GNAI2,
PPP1R8, PRADC1, MICALL2, POLG, RND3, BUB3, AGK, PITRM1, HMGB2, TOP3B, PRMT2IP, SLC25A4, PPP1R15A, TAF7, SLIRP, ALKBH1, C2orf42, G3BP1, CCND1, RPL38, CFL1, RBM34, RPS19, TM2D1, SQSTM1,
GTF2A1, HSPA5, AKIRIN1, RPS14, RPL18A, INTS13, FGFR1OP2, TRA2A, MAD1L1, PTDSS1, MTERF3, POLR2D, RAB11A, TFAM, POLR2J2, GTF2H5, H3C1, TGOLN2, RPS6, RBM12, CPNE1, SACK1D, HMGCL, GPHRB, WDR81,
TBC1D22A, SLC30A6, MAPK14, TSPAN10, NPLOC4, MAPK8, MRPL17, RPS10-NUDT3, RPS10, RPS28, NDUFA7, PRDX3, ADPRS, RPS16, PPP1R12C, FAM234A, CNBP, MYL6, PELI1, RBM25, PSME4, ZC3H12A, TSC22D1, RPL17-C18orf32, RPL17,
RPAP2, GLMN, SKP1, ZCWPW1, MEPCE, GSTP1, APLP2, H4C16, DCAF8, LZTR1, RPL7, RDH10, SIL1, STIP1, NCBP3, STRAP, COQ9, CIAPIN1, KANSL3, ACSL3, LUC7L, OGDH, ATP5F1B, DPY19L4, NOL10,
TPT1, ATP6V0A2, CLSPN, MT1E, RPL27A, LDHA, CREM, THBS1, ATP5MF-PTCD1, ATP5MF, YBX1, H4C1, PSME3, KLF10, PKM, AARS2, HNRNPC, JUN, YWHAQ, UBE2V2, CCN2, CHURC1-FNTB, CHURC1, MTCH1, H2AZ2,
TSPAN4, XPO5, POLH, MTF2, SLC16A1, PCNA, TARDBP, TRIT1, TPCN1, DRC10, PTMA, PACSIN2, EIF2AK1, NRBF2, GNAI3, TUBD1, RPS6KB1, CRLS1, FAM133B, RNF34, DNTTIP2, ASH1L, NUDT1, MRM2, TNPO1,
PTBP1, C1orf74, ING1, MKRN2, POLR2L, SHB, POLDIP3, DYNC1H1, PTMS, RTL10, GNB1L, GADD45A, RPL35, ARPC5L, H2BC12, H2AC12, RPA2, CCNL1, SRSF10, SGK1, ZNF23, RMDN1, WDR74, SLBP, PCF11,
ASCC1, ANAPC16, TMEM177, SLC20A1, NHERF1, TERF1, SRBD1, NOLC1, CAVIN1, CCT4, DNMT1, MACROH2A1, INTS15, TATDN1, PPP2CB, NDUFB9, PRRC2B, MAP3K3, KNTC1, PTPN2, RLF, ZSWIM6, SLTM, NOP58, TIMM17A,
GLG1, TMED9, ZBED8, HNRNPLL, BZW2, ANKMY2, YLPM1, ATF3, ID1, MED17, CHUK, RPS5, PRPF4, CDC26, TECR, CLTA, CCDC61, PPRC1, FASN, VPS25, RPL23, MPI, POLR2J, TUBGCP5, VMA12,
POLDIP2, BLOC1S2, HBEGF, CSNK1G3, POLE4, MAD2L1BP, IPO9, CSDE1, IKZF5, ACADSB, ZNF18, NDUFAF1, POMP, ZC3H3, ORC5, P3H1, USP48, SDCBP2, WASF2, FYRD1, CEP85, FARP2, TERF2IP, KARS1, SMG5,
SLC16A3, DDIT4, ICMT, RPS24, CABYR, HMGB1, ZNF546, HGH1, H2AC19, H2AC18, H6PD, ATP5F1A, KATNBL1, HDAC4, ACTN4, RPS29, PLEKHO2, ZNF398, DDIT3, ZNF425, RPL37, MLXIP, DNM1L, H1-4, PPM1B,
TTC8, GINS4, CDKN1A, TMEM242, ACER3, ZPR1, RPL9, LIAS, RALY, E4F1, FAM222A, RPS4X, DNAJC30, BUD23, NECAP2, TSPYL2, PPDPF, FABP5, PPP1R2, STXBP3, SOD2, RAB22A, UGDH, ANXA2, HEXB,
PPIF, FAM149B1, ECD, ESYT2, DGKH, TNFRSF10D, RPL36AL, MGAT2, SLC71A1, AZIN2, IDH2, UBA52, JUND, GLO1, KHDRBS1, RCE1, RPL26, ZNF703, PTPN11, H4C2, MTMR2, UMPS, KIAA1191, MRPS17, TMX1,
HTRA2, PDHX, APIP, ZDHHC4, USP45, EIF3B, TRUB1, AHCTF1, TJAP1, USP1, ZKSCAN1, SFN, RABGGTB, ATP6V1B2, ZAR1L, BRCA2, IGF2R, WNK1, ZSWIM7, TTC19, ZFP36L2, ADSL, GANAB, SEPHS2, NDEL1,
SRP68, PNPLA2, RPL10, POLR1F, RPS27A, CLHC1, PIEZO1, THUMPD2, ATOX1, MCMBP, NUP188, DOLK, DENR, MYH9, RHBDD2, ATXN7L2, AMOTL2, TNKS2, MATR3, ZNF721, PIGG, ATG7, NTMT1, FER, ATRIP,
RBM28, BCAS2, MANF, CLIC4, SEC61G, ELAC1, UBA2, SDE2, LIN7C, TNFRSF12A, TAS1R1, NOL9, KDM1A, LRCH3, UBE2Z, H3C2, PTPRA, LMTK2, USP28, PMS2, AIMP2, WDR11, KCTD5, RUFY1, RERE,
RNPS1, SARAF, ATP1B3, NOTCH2NLC, DBR1, ZDHHC16, EXOSC1, PPP3R1, DBNL, TAF2, SMURF2, MARCHF6, UAP1, H2BC26, H2AC25, UTP11, VDAC3, FOCAD, DDX19B, AARS1, TMEM260, RRN3, PAIP2, MRPL39, EPHA2,
NCOA5, SIPA1L1, HEXIM2, SOX9, TRAFD1, LEMD3, PTPA, CRAT, ZCCHC17, SNRNP40, HSF1, BOP1, UBIAD1, ZNF627, IRF1, ANO10, TMEM138, CYB561A3, NGLY1, RPL23A, HSPH1, EHD1, PRMT9, ZC3H6, MTIF2,
CDK1, ASF1B, MTFMT, CFAP36, KCTD13, NUP58, STK38L, JAGN1, GOSR2, AQR, RPS7, TMEM170A, LMNA, HS6ST1, STAT1, PDCD7, GRB2, TMEM267, TECPR2, CINP, AGO1, ISCU, ZC3H7A, H2BC21, H2AC21,
H2AC20, TXNRD3, TAX1BP3, EMC6, NRF1, PPP1CC, TBL2, FAM3C, MALSU1, TIMM44, DISP3, TENT5C, NCOA3, NGRN, ZBTB48, CLU, FEM1C, PYROXD2, NET1, MYC, CHD4, BRK1, UQCC5, UBR4, PIGF,
CRIPT, RNF14, UROS, BCCIP, UBP1, MAPKAP1, RIC1, CCZ1B, CDC5L, HSPA12A, PUF60, TAF1D, BKGD, BMS1, CDC42SE2, PARG, UQCRC1, EIF3A, CDC42EP3, TTLL12, GARIN5A, EMC10, TOMM5, CEMIP2, LFNG,
UPF1, NMNAT1, LZIC, GOLGB1, BTBD1, GNL2, MTF1, ASNSD1, ASDURF, CCAR1, SRRM1, COTL1, GTF3C6, LMAN2, HES1, TUBB6, SNRPB, OIP5, NUSAP1, RPL41, IVNS1ABP, ZNF92, PLK3, MRPS24, DMWD,
RDH11, H4C8, FXR1, SSU72, LGMN, SPSB1, INTS2, MARCHF7, TPM3, EFR3A, FBXW2, RGS2, WTAP, RRAS2, SOX6, C11orf58, WDR47, TPST1, IBA57, RPS3A, YIPF3, POLR1C, RBBP5, NOCT, SMAD4,
ACTR2, NDUFB1, ICE2, CYC1, CPSF2, CPT2, PLXNA3, LSM14A, ZFAND1, MOCS3, DPM1, GPATCH3, ADIPOR2, DYNLT2, ERMARD, CRK, ZNF286A, SLC35H1, FBXO21, MESD, KPNA2, ECHS1, ABHD5, TAB1, CDC42,
RIOX1, PDZD8, RABGAP1, RNF114, MYSM1, HIF1A, WDR43, RSL1D1, STMP1, RBM8A, XPC, LSM3, PNRC2, EXOSC2, NCAPG, PPA1, NDUFA8, MORN5, PTCD3, POLR1A, SDHAF4, ADH5, TBC1D31, ZNF468, SEC62,
RPS11, CDK12, ZNF622, ALDH7A1, P4HA1, TSTD3P, RPF2, STK32C, RAB7A, DDX19A, FASTKD4, GLCE, FANCL, SLF2, CUTC, COX15, MANBAL, MT1X, LATS1, FBXO31, CEBPZ, ATL2, EPHX1, POFUT1, PLAGL2,
PPT1, RPS23, ATP6AP1L, LOC100287896, LIPT2, SLC35F5, SERTAD2, TIMCC, BCAP29, HNRNPA0, TMEM120B, PDCD6, ACTR3B, TRMT61B, NCDN, KIAA0319L, RTN3, MSANTD2, MTG1, EIF4H, PSMD5, KIF1B, HACL1, BTD, RPL24

Factor: NELFCD (negative elongation factor complex member C/D)
